# TG(20:3n6/20:2n6/18:3(9Z,12Z,15Z))

Organism: Homo sapiens
Source: Harmonizome dataset HMDB Metabolites of Enzymes
Set type: metabolite
Association: protein-metabolite associations by manual literature curation
Measurement: association by literature curation

Genes (34):
APOA1 APOA4 APOA5 APOB APOC3 APOE CD36 CEL CES1 CETP CPT1A CPT1B CPT2 DGAT1 DGAT2 LIPA LIPC LIPE LIPF LIPG LPL MGLL MOGAT1 MOGAT2 MOGAT3
MTTP P4HB PLB1 PNLIP PNLIPRP1 PNLIPRP2 PNPLA3 PNPLA4 SLC27A1

Link: http://www.hmdb.ca/metabolites/HMDB53862
